# ZNF282 (zinc finger protein 282)

Organism: Homo sapiens
Source: ChEA3 tissue library, other lower GI
Content: genes co-expressed with the factor in samples of this tissue

Co-expressed genes (300):
SLC25A1, NUDT8, HMG20B, XAB2, TRIM28, RABL6, PTOV1, EMC10, PRKCSH, PPM1G, BAG6, ARFIP2, CDK16, DUS1L, THAP4, MBD3, CKB, BTBD2, CHTF18, COASY, PPP2R1A, TUBB4B, PGAP6, SGSM3, FZR1,
RALY, UBTF, NPDC1, EIF3C, PAXX, PTPA, NME4, WFS1, FKBP8, HNRNPUL1, ADAM15, AP3D1, TRAP1, NELFB, HDAC10, CFL1, TMEM129, LONP1, GNB2, RANBP3, CDC37, CD151, SUFU, GUSB, SPOUT1,
POLR3H, CORO1B, H2AX, SRRT, OGFOD3, GOLGA2, SLC38A10, PIAS3, GYS1, PPP6R2, OAZ1, DCXR, SF3B2, EIF5A, FAM234A, CIRBP, CTDSP1, SCAMP4, CRACR2B, DHX30, SLC75A1, SLC2A4RG, QPRT, RPL12, HS6ST1,
RUVBL2, RANBP1, GPAA1, ERP29, PABPN1, ARFGAP1, IFT27, SCRN2, NAGLU, TESK1, BSG, PHLDA3, RNF40, HNRNPAB, VPS4A, ATAD3A, DEAF1, TPI1, TCOF1, ZFTRAF1, MEN1, DPP7, CKAP4, RAB11B, SPPL2B,
STK25, PELP1, RBM10, RHOT2, POLD1, E2F1, MAN1B1, PGLS, MCM5, WDR90, CXXC1, P4HTM, SH2B1, HID1, CREB3L4, NCAPH2, TBC1D10B, PEX6, MDK, PSMD3, TACC3, SART1, TELO2, ID3, LSM4,
ARRDC1, PKMYT1, SPDEF, SH3GLB2, CAPN1, THOP1, ISYNA1, ARFGAP2, PRR15, PPP2R3B, CFAP119, DYNC2I2, GHDC, ZNF579, GPS1, ZMIZ2, GGA1, RPS28, BSCL2, AIFM1, CHAF1A, VAMP2, C21orf58, TK1, CSNK1E,
RPL27A, FAAP100, ATP13A1, ATP5F1D, SMARCA4, MTG1, HSF1, CHID1, CDK11B, TIPE1, BRD2, TRAF7, NSUN5P2, LPCAT3, ALPL, SARS2, ERGIC3, BUD23, CREB3L1, NAA10, ARF5, MSX1, CSNK1D, MRPS26, MACROD1,
MARCKSL1, TECR, CNOT3, CST3, AUP1, COA8, SHARPIN, MCRS1, CAPZB, CD81, GATD1, MVK, MYBL2, PPIB, LIG1, LRRC45, FAM174B, EMID1, PSMD2, UPF1, BAP1, ZDHHC9, OBSL1, MVB12A, SAMD1,
DDX54, BCAP31, RNPS1, TADA3, TBL3, BRF1, CDT1, CCDC34, USF2, YDJC, ATP5MC2, MYL6B, USP5, PPP1R37, ATG4B, TCEA3, PRKD2, POLRMT, PRPF6, CUEDC1, UBE2S, IDH2, NUDC, SGSH, JTB,
TUFM, KIAA2013, MBOAT7, VARS1, ZNF672, BRAT1, UBXN6, COPE, INO80E, THEM6, MPST, IRF3, TRPT1, NR1H2, CPNE1, GMPPB, CD99, MYO1C, LMF2, MEA1, SCAF1, KAZALD1, TMSB10, DCAF15, PTBP1,
DPP3, DNMT1, CLASRP, FARSA, HDHD3, TMEM259, CARS2, GUK1, PYCR1, LCN12, STRA13, MRPL28, TJAP1, ZC3H18, SSBP3, AGBL5, STIP1, PPP6R1, YJU2B, SEPTIN9, PIGQ, SLC35A4, MZT2A, SEZ6L2, TLE5,
CENPB, ASPSCR1, DYNLL1, RPL14, IMPDH1, ECI1, PSMG3, PSMD4, DDOST, SNRPA, KATNB1, GSK3A, PSMC3, SLC12A9, PRELID1, CNPY3, ENDOG, ANKRD11, NMRAL1, SULT2B1, CDK10, RAB8A, PRMT1, USP11, UQCRC1
